HIST1H1A human tf ARCHS4 coexpression
Homo sapiens, Enrichr library ARCHS4 TFs Coexp

Set type: genes whose expression correlates most with the named gene across public RNA-seq samples
Resource: http://amp.pharm.mssm.edu/archs4

Genes (299):
PRR15, TDRD1, SVOPL, RP3-454G6.2, ZNF840P, ASTL, UBE2Q2, SYCP2, PCNA, SOHLH2, ABTB2, MAD2L1, MELK, BARD1, ZAR1L, GAB1, BCL2L10, EBLN1, CNNM2, NLRP4, PAIP1, SOX13, LAD1, SKOR1, HAP1,
SPATA2, C4orf50, TDP1, IGF2BP3, JARID2, PPRC1, CPSF4L, SIN3A, CLOCK, TULP3, CNBD1, FAM222B, OOSP2, POLR3A, RP3-468K18.7, ZNF215, ASS1P11, ZSWIM3, NPC1, GRB7, GYG1, CCDC15, WDR31, RNF17, MOS,
PHEX, TUBB8P11, ALOXE3, ZHX3, SLC38A8, SAP130, REC114, EIF4E1B, CARMIL1, DTL, TECTA, H3C1, CNOT11, CENPU, BUB1B, ALG1L15P, H2BC3, BAIAP2L1, TFAP2D, OOEP, FAM220A, DNAI7, TRIM77, HSF2BP, TENT5B,
TTK, RNF38, OR8G5, GIT2, CUL5, TUBBP5, NPM2, TUBB8P10, SLC6A5, ZNF727, TICRR, IGSF10, RP11-638I8.1, KIF4A, NCAPD2P1, TACC3, ARB2BP, RP11-748H22.1, WDR76, TUBB8, PABPN1L, CENPE, PCP4L1, SASS6, KMT2C,
RBM46, TEX15, PSMA2, HNRNPA1P8, NLRP13, RNF34, TIAM1, S1PR3, MYO1H, PARL, CCNB3, UCMA, H4C2, C11orf40, PLEK2, SUGCT, AC010091.1, NLRP14, SKP2, NLRP8, RPL26L1, GEMIN5, CFAP58, CKS1B, RP11-382M14.1,
RP11-723O4.6, WEE2, PHF8, GPR37, DIAPH3, HEATR1, UNKL, BTG4, BRCA2, GPHA2, TAFA4, FAM228A, PDE8B, ACTL8, DPPA3, ESCO2, AURKA, IQUB, TOPAZ1, CDH3, SOX30, GDF9, KIF23, IPO8, ACCSL,
TRIM6, PSMA5, DMRTB1, KCNK9, NANOS1, BAZ1A, DPPA3P2, SUPT20HL2, KCNMB4, RGS2, KPNA7, HENMT1, DDX10, PADI6, DOP1A, IWS1, CTC1, ZNF280C, PRDM10, NLRP9, PDE6C, TET3, MTMR3, TCL1A, HPF1,
SOX15, PTTG1, ZP3, TUBB8P8, ARGFXP1, ZP2, HABP2, CCDC6, AMBRA1, TENT4A, PPP1R13B, NAA11, ARGFX, CCZ1B, RP1-253B10.1, SLC27A6, ESRP1, PKD1L3, GGACT, PIWIL3, PAXIP1, CCZ1, TUBB7P, HES7, UHRF1,
HERC6, ARMC2, OTX2, STAG3, HJURP, SLC35G1, OOSP1, COA5, SLC5A11, SH2D4A, ZAR1, TLE6, DACT3, FKBP6, SAXO1, CCDC27, NLRP5, TASOR2, B3GNT2, DEPDC7, SPDL1, CDCA2, MAEL, OSBPL10, ZP4,
AACS, SCAND3, ADAD1, BOD1, BMP6, AC226119.4, PNLDC1, DPPA5, GPR39, WDFY1, PATL2, BMP15, ZP1, PROSER1, NOC3L, HIC2, GINS2, UNC13C, LIMA1, HROB, GABRR3, H1-8, GTF2A1L, CRYBG1, RBMX2,
EZHIP, TMEM131L, KHDC3L, CDC5L, DLGAP5, ENTREP1, TRPC7, RPL7AP64, TUBB8P9, AURKC, DDX43, FBXW12, SBK3, ASF1A, MICAL2, TPRXL, SPDYC, NLRP2, TUBB8B, GNAT2, CHEK1, TUBA4B, TXNDC17, KLHL18, TMEM252,
PDCL3, USP2, GNA14, DNMT1, TUBB8P6, FAM13A, NLRP11, TAX1BP1, RNF111, ZNF155, ZNF732, TDRD6, OFD1, PLAGL2, CH507-42P11.2, CCNYL1, RBPMS2, TTLL4, DCDC2, KDM1B, MKRN6P, CCNB1, EIF4ENIF1, CDK7
